optic atrophy 10
Xenopus laevis, Alliance of Genome Resources disease annotations

An optic atrophy characterized by early-onset optic neuropathy and mitochondrial defects that has material basis in homozygous or compound heterozygous mutation in the RTN4IP1 gene on chromosome 6q21.

Identifier: DOID:0111434
Synonyms: OPA10; optic atrophy 10 with or without ataxia, impaired intellectual development and seizures; OPTIC ATROPHY 10 WITH OR WITHOUT ATAXIA, INTELLECTUAL DISABILITY, AND SEIZURES; optic atrophy 10 with or without ataxia, mental retardation, and seizures; RTN4IP1-RELATED CONDITION; RTN4IP1-related disorders
Parent terms: is a autosomal dominant disease; is a intellectual disability; is a visual epilepsy; is a Ataxia; is a Hereditary Optic Atrophies
Evidence codes: IEA electronic annotation

Associated genes (1):
- rtn4ip1.L (reticulon 4 interacting protein 1 L homeolog): implicated via orthology, IEA based on RTN4IP1 (Hsa)
